Organism: Pseudomonas aeruginosa PAO1
Source: Gene Ontology annotations
Aspect: molecular function
Evidence codes: IBA biological aspect of ancestor; IEA electronic annotation

Genes annotated directly: enables, IEA; IBA (4):
cheB3, chpB, PA0173, PA1459

GO term: protein-glutamate methylesterase activity
Catalysis of the reaction: protein L-glutamate O(5)-methyl ester + H2O = protein L-glutamate + methanol.
Identifier: GO:0008984
Parent terms: is a protein methylesterase activity
